Gene list: cell migration involved in heart development
Species: Homo sapiens
Database: Harmonizome dataset GO Biological Process Annotations 2025
Description: The orderly movement of a cell from one site to another that will contribute to the progression of the heart over time, from its initial formation, to the mature organ. (Gene Ontology, GO_0060973)
Link: http://amigo.geneontology.org/amigo/term/GO:0060973
Set type: biological process
Association: gene-biological process associations from curated gene annotations
Measurement: association by literature curation

Genes (8):
- DCHS1 (dachsous cadherin-related 1)
- FLRT3 (fibronectin leucine rich transmembrane protein 3)
- FOLR2 (folate receptor beta)
- NOTCH1 (notch receptor 1)
- PDGFRB (platelet derived growth factor receptor beta)
- PITX2 (paired like homeodomain 2)
- SNAI2 (snail family transcriptional repressor 2)
- TBX5 (T-box transcription factor 5)
